microRNA set: NONHSAG053565
Species: Homo sapiens
Database: miEAA, NPInter mature

microRNAs (11):
hsa-miR-378f hsa-miR-378d hsa-miR-378c hsa-miR-378h hsa-miR-22-3p hsa-miR-212-5p hsa-miR-378a-5p hsa-miR-378i hsa-miR-378e hsa-miR-422a hsa-miR-378b
